Structure: anterior naris epithelium
Species: Mus musculus
Database: Alliance of Genome Resources curated wild-type expression
Identifier: EMAPA:18595
Parent terms: is a naris epithelium; part of anterior naris
Aspect: anatomical structure

Genes expressed here (63):
- 2900026A02Rik (RIKEN cDNA 2900026A02 gene): (TS23, RNA in situ) PMID:21267068
- Actl6a (actin-like 6A): (TS23, RNA in situ) PMID:21267068
- Arf4 (ARF GTPase 4): (TS23, RNA in situ) PMID:21267068
- Barx2 (BarH-like homeobox 2): (TS23, RNA in situ) PMID:21267068
- Bnip3 (BCL2/adenovirus E1B interacting protein 3): (TS23, RNA in situ) PMID:21267068
- Brme1 (break repair meiotic recombinase recruitment factor 1): (TS23, RNA in situ) PMID:21267068
- Capg (capping actin protein, gelsolin like): (TS23, RNA in situ) PMID:21267068
- Ccdc3 (coiled-coil domain containing 3): (TS23, RNA in situ) PMID:21267068
- Ccno (cyclin O): (TS23, RNA in situ) PMID:21267068
- Cep83 (centrosomal protein 83): (TS23, RNA in situ) PMID:21267068
- Cobl (cordon-bleu WH2 repeat): (TS23, RNA in situ) PMID:21267068
- Crabp2 (cellular retinoic acid binding protein II): (TS23, RNA in situ) PMID:21267068
- Cxadr (coxsackie virus and adenovirus receptor): (TS23, RNA in situ) PMID:21267068
- Cxxc4 (CXXC finger 4): (TS23, RNA in situ) PMID:21267068
- Dlx1 (distal-less homeobox 1): (TS23, RNA in situ) PMID:21267068
- Dsg2 (desmoglein 2): (TS23, RNA in situ) PMID:21267068
- Ehf (ets homologous factor): (TS23, RNA in situ) PMID:21267068
- Emp2 (epithelial membrane protein 2): (TS23, RNA in situ) PMID:21267068
- Erbb3 (erb-b2 receptor tyrosine kinase 3): (TS23, RNA in situ) PMID:21267068
- Esrp2 (epithelial splicing regulatory protein 2): (TS23, RNA in situ) PMID:21267068
- Fam81a (family with sequence similarity 81, member A): (TS23, RNA in situ) PMID:21267068
- Fat2 (FAT atypical cadherin 2): (TS23, RNA in situ) PMID:21267068
- Firre (functional intergenic repeating RNA element): (TS23, RNA in situ) PMID:21267068
- Fras1 (Fraser extracellular matrix complex subunit 1): (TS23, RNA in situ) PMID:21267068
- Gclc (glutamate-cysteine ligase, catalytic subunit): (TS23, RNA in situ) PMID:21267068
- Gpx7 (glutathione peroxidase 7): (TS23, RNA in situ) PMID:21267068
- Has3 (hyaluronan synthase 3): (TS23, RNA in situ) PMID:21267068
- Hpn (hepsin): (TS23, RNA in situ) PMID:21267068
- Hs6st1 (heparan sulfate 6-O-sulfotransferase 1): (TS23, RNA in situ) PMID:21267068
- Hsd17b11 (hydroxysteroid (17-beta) dehydrogenase 11): (TS23, RNA in situ) PMID:21267068
- Ide (insulin degrading enzyme): (TS23, RNA in situ) PMID:21267068
- Ier3ip1 (immediate early response 3 interacting protein 1): (TS23, RNA in situ) PMID:21267068
- Jup (junction plakoglobin): (TS23, RNA in situ) PMID:21267068
- Lmod3 (leiomodin 3 (fetal)): (TS23, RNA in situ) PMID:21267068
- Mtcl1 (microtubule crosslinking factor 1): (TS23, RNA in situ) PMID:21267068
- Myh14 (myosin, heavy polypeptide 14): (TS23, RNA in situ) PMID:21267068
- Ncapg (non-SMC condensin I complex, subunit G): (TS23, RNA in situ) PMID:21267068
- Nckap5 (NCK-associated protein 5): (TS23, RNA in situ) PMID:21267068
- Nedd9 (neural precursor cell expressed, developmentally down-regulated gene 9): (TS23, RNA in situ) PMID:21267068
- Nherf1 (NHERF family PDZ scaffold protein 1): (TS23, RNA in situ) PMID:21267068
- Notch1 (notch 1): (TS23, RNA in situ) PMID:21267068
- Pdcd4 (programmed cell death 4): (TS23, RNA in situ) PMID:21267068
- Pfkp (phosphofructokinase, platelet): (TS23, RNA in situ) PMID:21267068
- Pla2g7 (phospholipase A2, group VII (platelet-activating factor acetylhydrolase, plasma)): (TS23, RNA in situ) PMID:21267068
- Plekha1 (pleckstrin homology domain containing A1): (TS23, RNA in situ) PMID:21267068
- Prkci (protein kinase C, iota): (TS23, RNA in situ) PMID:21267068
- Prom2 (prominin 2): (TS23, RNA in situ) PMID:21267068
- Ptpn3 (protein tyrosine phosphatase, non-receptor type 3): (TS23, RNA in situ) PMID:21267068
- Rps27l (ribosomal protein S27-like): (TS23, RNA in situ) PMID:21267068
- Serpinb5 (serine (or cysteine) peptidase inhibitor, clade B, member 5): (TS23, RNA in situ) PMID:21267068
- Six3os1 (SIX homeobox 3, opposite strand 1): (TS23, RNA in situ) PMID:21267068
- Slc6a15 (solute carrier family 6 (neurotransmitter transporter), member 15): (TS23, RNA in situ) PMID:21267068
- Smarcd2 (SWI/SNF related BAF chromatin remodeling complex subunit D2): (TS23, RNA in situ) PMID:21267068
- Sorl1 (sortilin-related receptor, LDLR class A repeats-containing): (TS23, RNA in situ) PMID:21267068
- Stk10 (serine/threonine kinase 10): (TS23, RNA in situ) PMID:21267068
- Syt1 (synaptotagmin I): (TS23, RNA in situ) PMID:21267068
- Tmem184a (transmembrane protein 184a): (TS23, RNA in situ) PMID:21267068
- Tmprss11d (transmembrane protease, serine 11d): (TS23, RNA in situ) PMID:21267068
- Tmtc2 (transmembrane and tetratricopeptide repeat containing 2): (TS23, RNA in situ) PMID:21267068
- Tpd52 (tumor protein D52): (TS23, RNA in situ) PMID:21267068
- Utrn (utrophin): (TS23, RNA in situ) PMID:21267068
- Vav3 (vav guanine nucleotide exchange factor 3): (TS23, RNA in situ) PMID:21267068
- Wdpcp (WD repeat containing planar cell polarity effector): (TS23, RNA in situ) PMID:21267068
